microRNA set: ZNF257
Species: Homo sapiens
Database: miEAA, miRTarBase mature

microRNAs (36):
hsa-miR-130a-5p hsa-miR-150-5p hsa-miR-183-3p hsa-miR-186-3p hsa-miR-23a-3p hsa-miR-23b-3p hsa-miR-23c hsa-miR-3147 hsa-miR-3613-3p hsa-miR-374a-3p hsa-miR-412-3p hsa-miR-4425 hsa-miR-4438 hsa-miR-4452 hsa-miR-4454 hsa-miR-450b-3p hsa-miR-4707-3p hsa-miR-5089-5p hsa-miR-514a-3p hsa-miR-514b-3p hsa-miR-520g-3p hsa-miR-520h hsa-miR-548l hsa-miR-548n hsa-miR-619-5p
hsa-miR-640 hsa-miR-642a-3p hsa-miR-642b-3p hsa-miR-6504-3p hsa-miR-6513-5p hsa-miR-6728-5p hsa-miR-6754-3p hsa-miR-6778-3p hsa-miR-6837-3p hsa-miR-7151-3p hsa-miR-769-3p
